PMC9289541-Table 9.xlsx-SBL up-Unnamed 0
Homo sapiens, Enrichr library Rummagene signatures

Study: PMC9289541
Set type: gene sets mined from supplementary tables of open-access papers
Resource: https://rummagene.com/

Labelled up (644):
PNISR CHI3L1 CCND1 TMEM9 SLC12A2 DUSP6 YBX3 MRPS33 ZNF750 NT5C3B UXT YBEY ANXA2 SVIL MICOS13 NECTIN1 SMIM26 DFFA ATP5F1D SNRPD2 MYLK OSBPL1A HNRNPCL1 SPINT2 TMEM98
SEZ6L2 EIF3K CD24 NPPC PXMP2 BLCAP CCL28 RBP1 RAB34 KRTCAP3 ATP5F1A CDH1 CRLF1 RCN2 CCT6A PATJ DEFB1 NFIC HES1 PIK3R1 GSTP1 COX5B DAG1 AHCY SETSIP
MGP DNAJC19 NOB1 PFDN5 RTL8B YWHAQ IRX3 KRT6A GRHL1 CRYAB PHLDA2 PFDN4 SOX15 TMED4 FGF19 PPP1R1B RTL8A PPDPF ZFTRAF1 ST13 SFRP1 CCND2 EDF1 GNAS KCNK6
HSP90AB1 COMTD1 NPM3 KRT8 MCC NAP1L1 TPGS2 MDK POLR2I OCIAD2 APEX1 BBLN BEX3 EIF4A2 HEBP2 UFC1 PKP1 SUMO2 COQ4 EIF3L AQP3 COX7A2 ACTG2 PHGDH COX6A1
NSA2 WWTR1 ANAPC16 FNBP1L CDC42EP5 EBPL NDUFB5 RBBP8 ELF3 ILF2 EPCAM NBL1 TPT1P8 GOLGA4 SLC25A5 EFNA3 EIF2A SPATS2L ANXA1 TMEM87A PYGB NTRK2 MEIS1 TPM1 FLNB
DSP FHL2 HRAS VSNL1 ZNF462 CLSTN1 CRACR2B ERBB3 MRPL43 CSRP2 SYTL1 ELAPOR1 ADAMTS18 FAT1 NBEAL1 TUBA1C S100A16 KRT10 DST TMEM256 COX7A2P2 PDCD5 CHCHD10 EEF1A1P5 KCTD1
SMIM20 TATDN1 LMNA NDUFA10 RPAIN TEN1 CLDN4 IRF2BP2 FGFR2 SPHK1 CXADR EIF3F KRT6B HSBP1L1 RSL24D1 PHF14 RAB38 SEM1 KLK6 EEF2 LYRM4 TCEAL9 ENSA PPP1CB SRRM2
IP6K2 ASPH H3-3A S100A14 SDC4 CTTN RSL1D1 NME1 H1-10 FAM162A KIAA1217 EEF1A1 S100A13 CTNNB1 CXCL14 TSPO PCBD1 DNAJC4 EIF1 DSC2 NAV2 CAMTA1 LGALS7B ST13P4 PLP2
SNRPE DDR1 SDC1 FOXP1 SNRPF FXYD3 LIMA1 EPHX2 EIF3I MIMS2 COXFA4L2 EIF3M TP63 PHB2 ATP5PD TXNL4A SAV1 CLU SOX9 CIDEA ECI1 ERGIC3 PALLD UQCRH HNRNPC
DMKN EI24 SPINT1 CPD TMED3 IFT22 DSC3 NUCLEOLIN TAF1D SPATS2 MPZL2 ZNF593 DHCR7 YWHAE EIF4A1 ERRFI1 SYCE1L CD44 NAA11 MGST1 KRT17 MORC4 PPARG COX5A CIB2
MDH2 UBA52 ETV4 KLK5 FBLN1 PABPC3 SLC38A1 CUTA CCDC34 PHLDA3 BEX1 ST13P5 NIPSNAP2 THBS2 ATP5MC2 C1QTNF12 TMEM134 EEF1D CDCA7 FBXO32 NDUFB7 HOOK2 CHCHD2P9 NEBL LARGE2
AHNAK FGFR1 RNF103-CHMP3 ECHDC2 MRPL41 HMGA1 KRT6C HSPB1 PNN PDLIM4 FZD7 ZNHIT3 RCN1 CITED4 RHOC PTRHD1 CNN2 HDLBP HDDC2 PLPP2 EIF4B NDUFAF8 BACE2 GGCT EIF2S3B
RAB4A PRPSAP1 KRT7 RBIS PPFIBP2 CFAP68 VCAN CALML3 ZG16B NOP53 KNOP1 PNKD NENF NDRG2 KLF5 LRRC75A LMTK3 NACA MIA SLC39A4 RAC3 KRT23 TIMM13 OLA1 PLAT
DKK4 APPL1 EPHB6 MT2A RARRES1 EIF3H MAP1LC3A MZT2B PTN WEE1 TSTD1 LSM5 RGS12 COX7C ACTG1 HNRNPA1 ANXA2P2 APCDD1 PERP S100A11 MEST ATP5PO SMDT1 ATP5PF ATP5MC1
SAT2 POLR1D SUDS3 ELF5 CCNB1IP1 TMEM40 EIF2S3 KDM5B SH3YL1 ARPC1A UQCRQ CDH3 HSCB SLC25A3 BTF3 JUP TNFRSF12A IL17RD HSD17B2 DSTN PALMD NSG1 NBDY EIF3E AKAP1
PRRG4 GSTO2 CREG1 ENAH SET NFIX MEIS2 EIF3D H1-0 LMO4 PPP1R16A CAMLG APRT CPNE3 SOSTDC1 LDHA DPY30 ALDH7A1 ANAPC11 NFIB BAMBI MRPL36 PTOV1 CALML5 KRT19
BRK1 MORN2 MAP3K13 TUFM TRIM29 ABHD14B PPP1R14C SF3B6 IGBP1C TMEM54 LGALS7 SOX4 RAB13 TOMM7 EEF1B2 MANBAL COPS9 FERMT1 ACTN4 MFGE8 USE1 TM4SF1 NUPR2 UQCRC2 PRSS8
ITGA6 GTF2I ARID5B DSG2 KRT15 RAB25 LYPD1 TINAGL1 PPIA ZCRB1 MRPL11 TINCR KLK11 SOX11 MTSS1 MRFAP1L1 PRXL2A ITPRID2 CTNND1 PDLIM1 PABPN1 S100A10 EHF FAU THBS1
MT1X GADD45G RTL8C CD151 MRPL51 LRATD1 HSP90AB3P RHOV ATP5MC3 H2AJ H2AC25 ST14 SORBS2 FARP1 CLDN10 RNF43 TPM2 ZNF580 TFAP2B CLCN3 AFDN NET1 GMDS LETMD1 TMEM45A
WFDC2 CNPY2 SEZ6L MRPL21 IRX2 ENTPD2 ATP5PB SSR2 COMMD6 SAMM50 RALBP1 H2AC8 BCL11A CYSTM1 FBL TIMM9 CACNB4 NDUFS4 COX7A1 UQCRB TMA7 CISD1 S100A2 HINT1 JPT1
GANAB BCL7C CSTB CLIP1 ODF2L GATA3 MEX3A GCSH PPP1R14B STARD10 TMEM205 NHSL3 GPX2 ESD TBCA COX8A UQCRHL H3-5 RTRAF NUCKS1 TSHZ2 CTXN1 EIF3G SMAGP KRT14
MFAP2 SCPEP1 IGBP1 BARX2 TFAP2A PCMTD1 CX3CL1 COXFA4 MRFAP1 MRPS12 HNRNPCL4 HMGN1 AKAP9 CTNNBIP1 ZKSCAN1 GPX4 TXNDC17 PABPC1 PYURF H2AC4 DYNLT2B TTC3 NFIA CDKN1A PHPT1
EIF4EBP1 ALKBH7 TUBB2B SYNE2 ERMP1 DMAC1 TOMM20 ISYNA1 MARCKSL1 TACSTD2 IRX1 POLR2F EGFR COL9A3 LSR CD9 CIRBP RACK1 PAWR ERBB2 ARMCX6 SLX9 TXN SMIM3 LDAF1
LAD1 SIX1 PTPRF TPT1 MYL6B COMT PITX1 PBX1 TMA7B CHMP3 TFAP2C IRF6 BEX2 FAM217B CCT3 COX4I1 SELENOW ID4 PSMB5 EFNA4 PPA1 IL20RA INSR CFAP36 ECRG4
ATOX1 PAFAH1B3 IMPDH2 HNRNPA1L2 CHCHD2 NDUFS5 MZT2A NNAT NUDT2 MIEN1 MRPL45 KLK7 CRABP2 LYPD3 CBY1 NUPR1 FOXC1 KLK8 KRT18 FGGY VDAC2 OXR1 TPD52L1 SERPINB5 ITGB5
KRT5 HMGN3 DYNLT1 RHBDL1 MICOS10-NBL1 EMP2 PFN2 HNRNPA1L3 TUSC3 ITGA2 PTMS MRPS21 GAPDH HNRNPCL2 CALD1 SFN MOK TRIP6 SOX10
